Set: Death Domain Binding (GO:0070513)
Species: Homo sapiens
Database: Enrichr library GO Molecular Function 2026
Set type: genes annotated to a Gene Ontology molecular function
Resource: http://www.geneontology.org/

Genes (9):
- BAX (BCL2 associated X, apoptosis regulator)
- BCL2 (BCL2 apoptosis regulator)
- BCL2L1 (BCL2 like 1)
- CRADD (CARD and death domain containing adaptor protein)
- IRGM (immunity related GTPase M)
- MCL1 (MCL1 apoptosis regulator, BCL2 family member)
- RACK1 (receptor for activated C kinase 1)
- RIPK1 (receptor interacting serine/threonine kinase 1)
- TRADD (TNFRSF1A associated via death domain)
